microRNA set: Crtc3
Species: Mus musculus
Database: miEAA, miRTarBase mature

microRNAs (9):
mmu-miR-687, mmu-miR-1954, mmu-miR-292a-5p, mmu-miR-3470b, mmu-miR-1896, mmu-miR-129-1-3p, mmu-miR-3087-3p, mmu-miR-290a-5p, mmu-miR-129-2-3p
